Organism: Homo sapiens
Source: ChEA3, ARCHS4 co-expression library
Content: the 300 genes whose expression follows the factor's most closely across public RNA-seq samples

Co-expressed genes (300):
FNDC3B, WLS, ADAM9, ERICH5, PDX1, INS, SLC4A4, OSMR, ANXA4, TNFRSF21, PAM, ABCC8, SGMS2, PCSK1, ITGAV, ERO1B, FXYD2, TEAD1, GNG12, IL1R1, CFTR, MXRA7, ALCAM, AKR1C2, TNC,
CASR, DENND2B, CD59, TJP1, PALLD, SCARB2, CA12, CLDN1, ABCC3, AFF4, MRC2, TIMP2, FAM114A1, SLC30A8, COL1A2, DDR1, CHST3, WWTR1, CTNNA1, ASPH, SDC4, GAD2, DST, CPE, CD44,
G6PC2, PTN, DTNA, FKBP9, CAPN2, EXT1, CCDC80, CDH2, NECTIN3, ANXA5, AKR1C1, DNAJC3, CALD1, RCN1, UBE2H, PAPSS2, TGFB2, MYO1E, ADCYAP1, MAFA, LAMC1, PFKFB2, RCAN1, DNALI1, PARVA,
NAV2, CREB3L2, SHROOM3, SDK1, ABCC2, DCDC2, ITGB1, TRPV6, CHST9, EPS8, SPARC, PLCXD3, RPL29, MTUS1, LAMB2, CLU, VIM, ITGB8, MYOF, ARHGDIB, IAPP, SCGN, WWC1, FMN2, TNS3,
GOLM1, LRP11, PLOD2, DOCK1, FSTL1, QKI, RASSF8, LAMB1, SLC9D1, LIMD2, EVC, PTPRM, TXNRD1, CCN1, IL6ST, ITPRIPL2, TMC6, MAML2, KYNU, CELSR1, HADH, PTPN21, TNFRSF12A, SH3BP4, TRIO,
MYO1B, APP, LMO7, LPP, PARM1, GOLM2, SMAD3, SCGB1A1, GMFG, ALKAL1, NRP1, IKZF1, SAMD8, CIMAP3, PRRX1, GRK6, HCLS1, SDC2, ARHGEF28, RAI14, RAB3B, CTNND1, DCLK2, CXCL17, SERPINA3,
ELF3, PAX6, AHCYL1, GLIS2, SGCB, MMP7, ATF3, UCN3, FAM78A, LCP1, CNTNAP3B, CDC42BPA, RAC2, NKX6-1, DSTN, SAMD4A, CRIM1, GRK2, MYO5B, RPL10, HEG1, DPY19L1, GOLGB1, KIRREL1, SEPTIN2,
SOX9, KIAA1217, ANTXR1, BTF3, RPL18, HKDC1, EIF4G3, HNF1B, IGFBP7, ID4, CDH11, ASAP1, FBLN5, FAM187A, FAM167A, TSPAN3, ARHGAP45, BACE1, PTPN3, CSK, LRIG1, PPP2CB, SGCE, NNMT, INPP5D,
CORO1A, CFAP91, ARSJ, UGDH, KIF3B, TANC1, PRSS23, TLR5, PTPRN, ARID5B, CDC42BPB, RPL18A, RHPN2, ANXA2, PLPP3, TMEM47, NUP210, MPDZ, OAZ1, TANC2, RPL10A, SCG3, PARD3, WASL, TM4SF1,
RCSD1, SPSB1, ATP13A3, SCRN1, SPATA18, NTRK2, LOX, CDON, FBN1, CHPF, RPS3, TENM3, COL5A1, PDLIM5, PHLDB2, CALU, ARHGAP5, RRAGD, PARVG, PFN1, GCLM, TPBG, TACC3, NFAT5, COL4A2,
SEPTIN11, COL6A1, DEF6, CD53, ZBTB20, RPS2P5, CFAP126, ITGA2, GLP1R, TIPARP, DOCK2, CDCP1, SLC20A2, ERRFI1, SPAG17, GPSM3, MACF1, SCOC, DYNC2H1, SPN, SASH3, ARHGAP4, DDAH1, PXDC1, CD37,
PTPN6, TUSC3, KCNAB2, HYDIN, MCM3, GAREM1, P4HA2, ALDH3A2, SPAG9, CKAP4, HIPK2, NPAS3, KAAG1, SGPP2, FERMT2, EFHC1, NR1D1, WDFY3, SEC31A, LSP1, PRICKLE2, PKD2, CDH6, EFEMP2, PON2

Transcription factor: GLIS3 (GLIS family zinc finger 3)
